Organism: Aspergillus nidulans FGSC A4
Source: Gene Ontology annotations
Aspect: molecular function
Evidence codes: IBA biological aspect of ancestor; IEA electronic annotation

Genes annotated directly: enables, IBA; IEA (5):
tdiD, ANIA_08172, ANIA_04156, ANIA_06338, ANIA_05041

Genes annotated directly: enables, IEA (8):
ANIA_01150 ANIA_08709 ANIA_06048 ANIA_01342 ANIA_01993 ANIA_01923 ANIA_10766 ANIA_05591

Further genes annotated to more specific terms (15):
- ANIA_07876 (branched-chain amino acid aminotransferase)
- ANIA_00385 (branched-chain amino acid aminotransferase)
- otaA
- gfa1
- ANIA_07878 (uncharacterized protein)
- ANIA_10298
- ANIA_05957 (branched-chain amino acid aminotransferase, cytosolic)
- ANIA_00717
- pabaA
- bioDA (adenosylmethionine-8-amino-7-oxononanoate aminotransferase)
- ANIA_05616
- ANIA_00780 (aminotransferase-like domain-containing protein)
- ANIA_08511 (uncharacterized protein)
- gatA
- ANIA_04323 (branched-chain amino acid aminotransferase, cytosolic)

GO term: transaminase activity
Catalysis of the transfer of an amino group to an acceptor, usually a 2-oxo acid.
Identifier: GO:0008483
Synonyms: aminotransferase activity
Parent terms: is a transferase activity, transferring nitrogenous groups
Child terms with annotated genes: N2-acetyl-L-ornithine:2-oxoglutarate 5-transaminase activity (1); S-adenosyl-L-methionine:8-amino-7-oxononanoate transaminase activity (1); L-ornithine transaminase activity (1); O-phospho-L-serine:2-oxoglutarate transaminase activity (1); L-kynurenine:2-oxoglutarate transaminase activity (1); 4-aminobutyrate:2-oxoglutarate transaminase activity (1); aminodeoxychorismate synthase activity (1); L-2-aminoadipate:2-oxoglutarate transaminase activity (2); amino acid transaminase activity (17)
